Organism: Mus musculus
Source: Enrichr library KOMP2 Mouse Phenotypes 2022
Set type: genes associated with a phenotype
Resource: https://www.mousephenotype.org/

Genes (91):
Phyh, Kdm3a, Fbxo7, Sdc4, Duox2, Ddx6, Chd2, Gys2, Clcnkb, Ttc28, Lpin2, Chd8, Atp8b1, B3galt6, Prdm5, Baz2a, Abca6, Zc3h12c, Stim1, Cyrib, Slc3a1, Trap1, Mpig6b, Hpse, Adgrf5,
Sar1b, Chchd7, Hmx2, Awat2, Mfsd1, Gclc, Ppia, Spata46, Sh3bp2, Wdr37, Prkab1, Tmprss15, Ninl, Upf3b, Slc51b, Amotl1, Gbe1, Arhgef6, Lrig1, Plag1, Gfm1, Rnpepl1, Snap29, Secisbp2, Adam17,
Chst2, Cox7a1, Plekhm1, Btbd2, Fabp2, Ewsr1, Dusp12, Cldn18, Cdk5rap2, Cd36, Stard5, Rac1, Cblif, Slc16a2, Amtn, Trex1, Kptn, Actn4, Slc29a3, Ldha, Stard13, Maf, Slc30a8, Ap4e1, Sfmbt2,
Rpgrip1l, Atp6v1d, Abce1, Setd1a, Agpat3, Ncf1, Nos3, Tbx4, Nemp1, Morc4, Vangl1, Cox19, Itch, Setdb1, Atp6v1b2, A2m

Set: Hyperplasia (MPATH:134)
